Organism: Homo sapiens
Source: ChEA3 tissue library, ovary
Content: genes co-expressed with the factor in samples of this tissue

Co-expressed genes (300):
RP11-44F21.4, UBE2D3P1, ATP5MGL, CTD-2061E19.1, ARF4P1, RP11-11A5.1, RPL7P24, RP11-297B17.2, UMAD1, MRM3P2, RP11-244J10.1, SPATA8, IL6RP1, RPL7P34, DPRXP5, SLC25A51P1, RP11-1180F24.1, OR5BE1P, RPL7P60, AC007560.1, BCL9P1, HMGB1P11, CYCSP4, IL36A, NUCKS1P1,
OR2AL1P, C16orf82, QTRT1P1, CTSLP8, YWHAZP3, RP11-421K23.1, MTCO1P31, ADAMTS8, AC226150.3, CTD-2547E10.6, KRT17P5, TRBV10-3, BMS1P21, HHATL, RP11-496H15.2, CISD1P1, AP000705.8, FCF1P1, RPS20P35, RP4-597J3.1, RP11-417N10.3, BIVM-ERCC5, IFNA20P, RP1-261D10.1, RP11-269G24.8,
KRT8P6, CTC-359D24.3, KLF18, SRD5A3P1, SOFU1, RP11-136F16.2, RP11-10A2.1, AKR1B1P6, SFT2D3, RP11-578F21.1, RBM22P13, ANKRD26P3, RP11-315D13.1, CTD-2140B24.4, MRPS11, CTC-429P9.4, AC073055.2, G6PC2, COX20, DDX55P1, RP11-488C13.1, FAM90A25P, HMGN1P14, FLACC1, RPL5P5,
C3orf22, RP11-178D12.2, SETP6, MTND5P2, LRRC46, CIBAR2, RP11-175B9.3, NIPAL1, GRHL3, RP11-476C8.2, RP11-126O22.4, NUDT13, UGT1A12P, RPL26P30, TUBB8P6, TMEM161B, RP11-790I12.6, FAM227B, RRAGD, RP11-571M6.15, IL3, AC019178.2, RPL32P35, SIGLEC30P, ARL6IP1P2,
RP11-618I10.4, RP11-5N19.3, RP11-618N24.1, RP11-886H22.1, OR2T11, IFIT6P, PLA2G4B, RP11-151H2.3, SLC6A18, TAAR3P, HLFP1, RP11-841C19.1, DYNLT2B, LMOD3, GPN3, MAPK6P2, THRAP3P1, FOXRED1, TTC33, RP11-38O14.5, CFL1P5, STAT4, RP11-697H10.1, CIROZ, FRG2LP,
LRRC63, AKAP7, METTL15P1, FGGY, RPL7P35, EIF5AP4, AC013429.5, SRD5A3, ERICH5, MTCO1P6, RP11-429A20.2, CEP19, ZNF596, RP11-35N6.6, HLA-DRB7, CTA-246H3.8, U47924.6, RP11-545G3.2, AC018463.4, TUBG2, ACOD1, ASB18, CDH12P4, CH17-53B9.2, PHB1P7,
RP11-472I20.6, TEX29, AC016582.2, GET1, NCBP3, CH17-140K24.5, SLC24A5, SMYD1, FCN3, MRM1, FAM174B, RPL17P17, RP11-57K17.1, CTD-2369P2.10, RP11-680L20.1, IL15, KRT18P9, UBE2D4, NEK2P4, MTFR2, GOT2P3, ATP6V0A1, GAPDHP33, RP11-760D2.7, CDH12P1,
CDH12P3, RP11-974F13, S100Z, GEMIN2, HNRNPK, RP11-810P12.1, MTCO3P13, PRR27, NHP2P1, MTRES1, ST13P2, BECN1, FAM47E-STBD1, PKD1L2, NRAP, FAM90A11, RP11-325E5.4, PHB1P2, CISD1, LDHAL6A, IVL, TNPO1P1, ADAM3A, EEF1AKMT3, UBXN8,
MRPL57P8, PRR18, MYOG, RPS4XP8, CAPN3, NUDT4B, NUDT4P2, ANKRD7, RP11-404G16.2, AC006116.13, ADAM12, CPHL1P, RPL12P44, FYTTD1P1, RPL29P33, KAT14, FAM110A, RP11-724O16.1, TMPOP2, NME2P1, ATE1OSP, RP11-324H7.1, GOT2P2, KRT18P15, APOC4,
RP11-346C16.1, BDP1P, GPR37, SAR1AP1, OR4D9, RNF25, GJB7, MTATP8P1, OSR1, PRR34, RP4-814D15.2, GPR52, PRPF18, RP1-152L7.5, RP11-1221G12.2, MAPK6P4, GOT2, MPHOSPH6, OR9K1P, KLHL7, CARD14, TSC1, EPM2A, SLC41A2, TPT1P5,
HYPK, FOXI2, SAMD3, SKP1P1, AC004953.1, TBC1D13, CTD-2623N2.3, AC009967.3, MRPS17, TUBE1, KCNMB4, GOLGA6L5P, RNF223, CTD-2272G21.2, RP11-320L11.2, RP11-315D16.2, BOLL, CDC42EP3P1, CLVS1, PA2G4P1, AGGF1P1, TRGC1, PLD5, RP13-210D15.8, RP4-809F18.1,
UTS2B, LRRFIP1P1, GLT1D1, TVP23C-CDRT4, HDIP1, LDHAP5, FTOP1, KRT18P36, RP11-212D19.5, DDTL, FLJ42102, TMEM220, DUSP7, AC073551.1, SLCO1B7, HNRNPA1P7, MTND4P16, MAJIN, RP6-159A1.2, MTCO1P1, BOLA2P2, CTD-2104P17.1, AK4P1, RP11-51L5.7, NEUROD6

Transcription factor: ZNF830 (zinc finger protein 830)
